# non-syndromic X-linked intellectual disability 9

Organism: Homo sapiens
Source: Alliance of Genome Resources disease annotations
Evidence codes: IAGP association of genotype and phenotype; IEA electronic annotation

A non-syndromic X-linked intellectual disability characterized by nonprogressive intellectual disability that has material basis in hemizygous mutation in the FTSJ1 gene on chromosome Xp11.23.

Associated genes (1):
- FTSJ1 (FtsJ RNA 2'-O-methyltransferase 1): implicated via orthology, IEA based on Ftsj1 (Mmu), Trm7-32 (Dme), Trm7-34 (Dme) | implicated, IAGP

Identifier: DOID:0112034
Synonyms: FTSJ1-RELATED CONDITION; FTSJ1-RELATED DISORDERS; INTELLECTUAL DISABILITY, X-LINKED 9; MRX44; MRX9; XLID9
Parent terms: is a non-syndromic X-linked intellectual disability; is a X-linked recessive disease
